Set: MP_DOUBLE_OUTLET_RIGHT_VENTRICLE_VENTRICULAR_DEFECT_COMMITTED_TO_AORTA
Species: Mus musculus
Database: MSigDB 2026.2.Mm, Mammalian Phenotype Ontology
Description: a form of DORV in which a ventricular septal defect is located just below the aorta; the left ventricular outflow is directed toward the aorta, resulting in aortic oxygen saturations that exceed pulmonary saturations; pulmonary stenosis is also often present
Exact source: MP:0011666

Members (9):
- Megf8 (multiple EGF-like-domains 8)
- Prickle1 (prickle planar cell polarity protein 1)
- Dvl3 (dishevelled segment polarity protein 3)
- Odad2 (outer dynein arm docking complex subunit 2)
- Dnah11 (dynein, axonemal, heavy chain 11)
- Matr3 (matrin 3)
- Nat8f5 (N-acetyltransferase 8 (GCN5-related) family member 5)
- Amn (amnionless)
- Dctn5 (dynactin 5)
